# prothoracic leg taste bristle chemosensory neuron

Organism: Drosophila melanogaster
Source: FlyBase phenotype annotations (phenotypic class, or the anatomical structure affected)

Gustatory neuron innervating a prothoracic leg taste bristle. There are between 2 and 4 per bristle (Stocker, 1994).

Genes whose perturbation gives this phenotype (2):
- Gr43a (Gustatory receptor 43a): Gr43a<GAL4> PMID:23178127
- fru (fruitless): fru<P1.LexA> (male) PMID:20040498

Further genes annotated to more specific terms (1):
Gr64a

Identifier: FBbt:00100136
Parent terms: is a leg taste bristle chemosensory neuron
Child terms with annotated genes: prothoracic leg taste bristle ascending tarsal chemosensory neuron (1); prothoracic leg taste bristle segmental tarsal chemosensory neuron (1)
